# somatic recombination of immunoglobulin genes involved in immune response

Organism: Homo sapiens
Source: Gene Ontology annotations
Aspect: biological process
Evidence codes: IBA biological aspect of ancestor

The process in which immunoglobulin genes are formed through recombination of the germline genetic elements, also known as immunoglobulin gene segments, within a single locus following the induction of and contributing to an immune response.

Genes annotated directly (1):
- MSH2 (mutS homolog 2): involved in, IBA

Further genes annotated to more specific terms (14):
LIG4, NBN, NFKBIZ, RNF8, CD40LG, EXOSC6, MSH6, RNF168, EXOSC3, PCYT1A, SANBR, BATF, CCR6, HSPD1

Identifier: GO:0002204
Parent terms: is a somatic diversification of immunoglobulins involved in immune response; is a somatic recombination of immunoglobulin gene segments
Child terms with annotated genes: isotype switching (15)
